GO term: endocytic recycling
Species: Gallus gallus
Database: Gene Ontology annotations
Description: The directed movement of membrane-bounded vesicles from endosomes back to the plasma membrane, a trafficking pathway that promotes the recycling of internalized transmembrane proteins.
Identifier: GO:0032456
Synonyms: retrograde transport, endosome to plasma membrane
Parent terms: is a endosomal transport; is a vesicle-mediated transport to the plasma membrane
Child terms with annotated genes: slow endocytic recycling (2); endosome to plasma membrane protein transport (10)
Aspect: biological process
Evidence codes: IBA biological aspect of ancestor; IEA electronic annotation; ISS sequence or structural similarity

Genes annotated directly (6):
- ACAP2 (ArfGAP with coiled-coil, ankyrin repeat and PH domains 2): involved in, ISS
- C16orf62 (C16orf62 homolog): involved in, IEA; IBA
- VPS29 (VPS29 retromer complex component): involved in, IEA; ISS
- VPS50 (VPS50 subunit of EARP/GARPII complex): involved in, IEA; ISS; IBA
- VPS51 (VPS51 subunit of GARP complex): involved in, IBA; IEA; ISS
- VPS53 (VPS53 subunit of GARP complex): involved in, IEA; ISS

Genes annotated directly: involved in, IEA (18):
- ANKRD50 (ankyrin repeat domain 50)
- ARF6 (ADP ribosylation factor 6)
- CCDC93 (coiled-coil domain containing 93)
- CMTM6 (CKLF like MARVEL transmembrane domain containing 6)
- DSCR3 (DSCR3 arrestin fold containing)
- DYNC1LI1 (dynein cytoplasmic 1 light intermediate chain 1)
- RAB10 (RAB10, member RAS oncogene family)
- RAB11A (RAB11A, member RAS oncogene family)
- RAB14 (RAB14, member RAS oncogene family)
- RAB17 (RAB17, member RAS oncogene family)
- SEC16A (SEC16 homolog A, endoplasmic reticulum export factor)
- SEC23A (Sec23 homolog A, coat complex II component)
- SNF8 (SNF8, ESCRT-II complex subunit)
- SNX4 (sorting nexin 4)
- STX16 (syntaxin 16)
- VPS26A (VPS26, retromer complex component A)
- VPS35 (VPS35 retromer complex component)
- VTI1A (vesicle transport through interaction with t-SNAREs 1A)

Genes annotated directly: involved in, IBA; IEA (14):
- ANKRD27 (ankyrin repeat domain 27)
- ARL4C (ADP ribosylation factor like GTPase 4C)
- DENND1A (DENN domain containing 1A)
- DENND1B (DENN domain containing 1B)
- EHD3 (EH domain containing 3)
- EHD4 (EH domain containing 4)
- LMTK2 (lemur tyrosine kinase 2)
- LOC107049991 (EH domain-containing protein 2-like)
- MICALL1 (MICAL like 1)
- PTPN23 (protein tyrosine phosphatase, non-receptor type 23)
- RAB11FIP3 (RAB11 family interacting protein 3)
- SNX17 (sorting nexin 17)
- SNX27 (sorting nexin family member 27)
- VAMP4 (vesicle associated membrane protein 4)

Genes annotated directly: involved in, IBA (13):
- SNX7 (sorting nexin 7)
- A0A8V1ABB1
- RAB8B (RAB8B, member RAS oncogene family)
- HGS (hepatocyte growth factor-regulated tyrosine kinase substrate)
- RAB8A (RAB8A, member RAS oncogene family)
- VPS54 (VPS54 subunit of GARP complex)
- WASHC1 (WASH complex subunit 1)
- EHBP1L1 (EH domain binding protein 1 like 1)
- EHBP1 (EH domain binding protein 1)
- RAB11FIP4 (RAB11 family interacting protein 4)
- MICALL2 (MICAL like 2)
- RAB35 (RAB35, member RAS oncogene family)
- RAB26 (RAB26, member RAS oncogene family)

Further genes annotated to more specific terms (9):
GRIP1, SORL1, VPS13B, GRIP2, TUSC5, LRRC7, NSG1, SCRIB, RAB7A
